# response to estrogen (GO:0043627)

Organism: Rattus norvegicus
Source: miEAA, GO Annotations indirect mature

microRNAs (25):
rno-let-7a-5p, rno-let-7d-5p, rno-let-7e-5p, rno-miR-1-3p, rno-miR-155-5p, rno-miR-15b-5p, rno-miR-16-5p, rno-miR-200a-3p, rno-miR-206-3p, rno-miR-21-5p, rno-miR-222-3p, rno-miR-26b-5p, rno-miR-27a-5p, rno-miR-290, rno-miR-29a-3p, rno-miR-29b-1-5p, rno-miR-29b-3p, rno-miR-30e-5p, rno-miR-322-5p, rno-miR-34a-3p, rno-miR-34a-5p, rno-miR-378a-3p, rno-miR-433-3p, rno-miR-494-3p, rno-miR-98-5p
